GO term: regulation of neuron differentiation
Species: Xenopus tropicalis
Database: Gene Ontology annotations
Description: Any process that modulates the frequency, rate or extent of neuron differentiation.
Identifier: GO:0045664
Parent terms: is a regulation of cell differentiation
Regulates: regulates neuron differentiation
Child terms with annotated genes: negative regulation of neuron differentiation (8); positive regulation of neuron differentiation (8)
Aspect: biological process
Evidence codes: IBA biological aspect of ancestor; ISS sequence or structural similarity

Genes annotated directly (5):
- alk (ALK receptor tyrosine kinase): involved in, IBA
- casz1 (castor zinc finger 1): involved in, IBA
- hesx1 (HESX homeobox 1): acts upstream of or within, ISS
- id2 (inhibitor of DNA binding 2): acts upstream of negative effect, ISS
- ltk (leukocyte receptor tyrosine kinase): involved in, IBA

Further genes annotated to more specific terms (14):
- bmp7 (bone morphogenetic protein 7, gene 1)
- brinp1 (bone morphogenetic protein/retinoic acid inducible neural-specific 1)
- brinp2 (BMP/retinoic acid inducible neural specific 2)
- brinp3 (bone morphogenetic protein/retinoic acid inducible neural-specific 3)
- gdpd5 (glycerophosphodiester phosphodiesterase domain containing 5)
- hes1 (hes family bHLH transcription factor 1)
- hes7.2 (hes family bHLH transcription factor 7)
- impact (impact RWD domain protein)
- irx2 (iroquois homeobox 2)
- irx3 (iroquois homeobox 3)
- lmo4 (LIM domain only 4, gene 1)
- lmo4.2 (LIM domain only 4, gene 2)
- rest (RE1 silencing transcription factor)
- zc4h2 (zinc finger, C4H2 domain containing)
